GO term: calcium ion binding
Species: Arabidopsis thaliana
Database: Gene Ontology annotations
Description: Binding to a calcium ion (Ca2+).
Identifier: GO:0005509
Parent terms: is a metal ion binding
Aspect: molecular function
Evidence codes: EXP inferred from experiment; IBA biological aspect of ancestor; IDA direct assay; IEA electronic annotation; ISS sequence or structural similarity; TAS traceable author statement

Genes annotated directly (59):
- CML37 (calmodulin like 37): enables, IDA PMID:17579812; IEA; IBA
- CAM4 (calmodulin 4): enables, TAS PMID:8507825; IEA; IBA
- SOS3 (Calcium-binding EF-hand family protein): enables, IEA; IBA; ISS PMID:11230129
- RBOHA (respiratory burst oxidase homolog A): enables, IDA PMID:9490748; IEA
- ANNAT1 (annexin 1): enables, IEA; ISS; ISS PMID:11457958
- CML38 (calmodulin-like 38): enables, IDA PMID:17579812; IEA
- CPK1 (calcium dependent protein kinase 1): enables, IDA PMID:16430916; IEA
- TSA1: enables, IDA PMID:15964904
- AT1G76640 (Calcium-binding EF-hand family protein): enables, IDA PMID:17579812; IEA
- CML43 (calmodulin like 43): enables, IDA PMID:24102643; IEA; IBA
- C2 (Calcium-dependent lipid-binding (CaLB domain) family protein): enables, IDA PMID:26719420
- CBL3 (calcineurin B-like 3): enables, IEA; IBA; ISS PMID:10200328
- CBL10 (calcineurin B-like protein 10): enables, IDA PMID:17449811; IEA; IBA
- CBL2 (calcineurin B-like protein 2): enables, IEA; IBA; ISS PMID:11230129
- AT2G46600 (Calcium-binding EF-hand family protein): enables, IDA PMID:14688294; IEA
- AT5G37740 (Calcium-dependent lipid-binding (CaLB domain) family protein): enables, IDA PMID:26719420
- TCH2 (EF hand calcium-binding protein family): enables, IDA PMID:16113225; IEA; ISS PMID:9037719
- GRF9: enables, IDA PMID:16407442
- ATPXG2 (PEROXYGENASE 2): enables, IDA PMID:16956885; IBA
- AT4G38810 (Calcium-binding EF-hand family protein): enables, IDA PMID:31699848; IEA
- CML42 (calmodulin like 42): enables, IDA PMID:19720824; IEA; IBA
- DEX1 (defective in exine formation protein (DEX1)): enables, ISS PMID:11743117
- MIRO2 (MIRO-related GTP-ase 2): enables, IDA PMID:16832621; IEA
- CBL8 (calcineurin B-like protein 8): enables, IEA; IBA; ISS PMID:11230129
- CBL6 (calcineurin B-like protein 6): enables, IEA; IBA; ISS PMID:11230129
- ERD14 (Dehydrin family protein): enables, IDA PMID:12917402
- SAMTL (mitochondrial substrate carrier family protein): enables, IDA PMID:22062157; IEA
- ANN5 (annexin 5): enables, IDA PMID:25019283; IEA
- SUB1 (calcium ion binding protein): enables, IDA PMID:11161203
- CP1: enables, IDA PMID:9678579; IEA; IBA
- ABI1 (Protein phosphatase 2C family protein): enables, TAS PMID:7910981; TAS PMID:8197457
- NAC046 (NAC domain containing protein 46): enables, EXP (has input ChEBI:3312) PMID:34439840
- ZWI (kinesin-like calmodulin-binding protein (ZWICHEL)): enables, IDA PMID:19416847
- APC2: enables, IDA PMID:22062157; IEA
- PBP1: enables, IEA; ISS PMID:12857841
- CA2 (carbonic anhydrase 2): enables, IDA PMID:38898014
- ACD5 (Diacylglycerol kinase family protein): enables, IDA PMID:14563678
- TCH3 (Calcium-binding EF hand family protein): enables, IDA PMID:7827491; IEA; IBA
- CBL9 (calcineurin B-like protein 9): enables, IDA PMID:10200328; IEA; IBA; ISS PMID:11230129
- AT1G18530 (EF hand calcium-binding protein family): enables, IDA PMID:29312414; IEA; IBA
- AT1G53210 (sodium/calcium exchanger family protein / calcium-binding EF hand family protein): enables, IDA PMID:23148213; IEA
- SVL2 (SHV3-like 2): enables, IDA PMID:21323773
- AT3G25600 (Calcium-binding EF-hand family protein): enables, IDA PMID:29312414; IEA; IBA
- AT1G62480 (Vacuolar calcium-binding protein-like protein): enables, IDA PMID:17145720
- DGK1 (diacylglycerol kinase1): enables, ISS PMID:8605313
- APC3 (Mitochondrial substrate carrier family protein): enables, IDA PMID:22062157; IEA
- CAM6 (calmodulin 6): enables, IEA; IBA; ISS PMID:8507825
- CBL5 (calcineurin B-like protein 5): enables, IEA; IBA; ISS PMID:11230129
- RD20 (Caleosin-related family protein): enables, IDA PMID:10965948; TAS PMID:10965948; IDA PMID:19467604; IBA
- CEN2: enables, IDA PMID:28603528; IEA; IBA
- CBL1 (calcineurin B-like protein 1): enables, IEA; IBA; ISS PMID:11230129
- NIG1 (calcium-binding transcription factor NIG1): enables, IDA PMID:16962584
- APC1 (Mitochondrial substrate carrier family protein): enables, IDA PMID:22062157; IEA
- AT2G41090 (Calcium-binding EF-hand family protein): enables, IDA PMID:26315131; IEA; IBA
- CBL7 (calcineurin B-like protein 7): enables, IEA; IBA; ISS PMID:11230129
- PCAP1 (plasma-membrane associated cation-binding protein 1): enables, IDA PMID:17264065
- emb1579 (ATP/GTP-binding protein family): enables, IDA PMID:24009530; IEA
- ATS1: enables, IDA PMID:16956885; IDA PMID:19012406; IBA
- AT4G32060 (calcium-binding EF hand family protein): enables, IDA PMID:26530087; IEA; IBA

Genes annotated directly: enables, IEA (157):
AT2G28605, AT1G27520, AT1G76450, CDPK1, CPK9, PLDALPHA3, AT4G24330, NDB2, AT1G29025, PLDGAMMA2, PSBQ-2, AT5G17470, RBOHB, CPK34, MNS2, AT1G21630, WAKL3, AT1G73440, PLDALPHA1, AT4G27280, NDB1, AT1G19230, AT1G77090, CDPK6, CPK26,
NDB4, AT5G27390, AT1G29020, AMY1, CPK18, CPK28, AT1G05150, LETM2, PLDGAMMA3, CPK19, AT2G34030, AT4G31100, CPK29, AT1G18210, EHD2, PLDBETA2, AT1G73630, AT1G54530, VSR4, VSR6, FASS, MIRO3, CPK32, CPK31, AT1G16260,
AT3G24110, AT3G45810, CDPK2, WAKL2, NDB3, AT3G63540, AT5G44090, AT5G54130, CPK33, PSD3, PPD1, WAKL5, CPK13, CPK15, AT3G01830, AT5G43710, AT1G03960, LETM1, RBOHD, AT1G24620, VSR3, CPK4, PPL1, AT2G44310, CPK25,
PLDDELTA, AMY2, PnsL2, AT1G19390, AT5G21130, WAK5, AT3G10300, WAKL4, CPK20, AT1G02270, CPK5, WAK3, AT4G13440, AT1G69730, CPK22, AT1G20760, AT5G06260, PnsL3, CRK3, PnsL1, CPK2, WAK4, AT5G22760, CDPK19, CML23,
AT5G28850, CPK23, AT5G04170, AT2G45670, AT3G44330, AT3G18430, AT5G60010, CPK17, VSR7, PLDGAMMA1, AMY3, AT5G49945, MNS1, CPK16, CPK21, CPK24, MIRO1, AT2G36180, TPC1, RHD2, PLDALPHA2, AT4G25090, AT3G29000, PSD2, VSR1,
AT2G27480, CRSH, AT4G34070, WAK1, AT1G54450, AT2G34020, MNS3, EHD1, AT5G28900, CDPK9, PSBP-1, PPD5, AT4G31110, CPK6, CPK7, AT3G05410, PSBQA, CPK14, PQL3, VSR2, PPD6, WAKL10, CPK30, RBOH F, AT5G40690,
VSR5, PSBP-2, WAK2, PLDEPSILON, AT2G32450, CPK27, AT1G22720

Genes annotated directly: enables, IEA; IBA (41):
AGD11, AT1G05990, AT1G12310, AT1G21550, AT1G32250, AT1G62820, AT1G64850, AT2G41410, AT3G03000, AT3G03400, AT3G03410, AT3G03430, AT3G10190, AT3G47480, AT3G59440, AT3G59450, AT4G03290, AT4G26470, AT4G27790, AT5G07340, AT5G08580, AT5G29560, AT5G39670, CAM1, CAM2,
CAM3, CAM5, CAM7, CAM8, CAM9, CML11, CML30, CML41, CNX1, CRT1a, CRT1b, CRT3, MSS3, PC1, PLA2-ALPHA, UNE14

Genes annotated directly: enables, IBA (11):
- AT1G23240 (Caleosin-related family protein)
- AT1G23250 (Caleosin-related family protein)
- AT1G39070 (uncharacterized protein)
- AT1G70680 (Caleosin-related family protein)
- AT3G05540 (Methionine sulfoxide reductase (MSS4-like) family protein)
- CLO4 (Caleosin-related family protein)
- EDA34 (Calcium-binding EF-hand family protein)
- PLA2-BETA (phospholipase A2-beta)
- PLA2-DELTA (Phospholipase A2 family protein)
- PLA2-GAMMA (Phospholipase A2 family protein)
- TCTP (translationally controlled tumor protein)

Genes annotated directly: enables, IEA; ISS (6):
ANN6, ANNAT2, ANNAT3, ANNAT4, ANNAT7, ANNAT8
